Organism: Homo sapiens
Source: Harmonizome dataset TargetScan Predicted Nonconserved microRNA Targets
Set type: microRNA
Association: target gene-microRNA associations predicted using nonconserved miRNA seed sequences
Measurement: association by computational motif search

Genes (258):
EDA, MUS81, LMO7, ATP10B, EPB41L4B, XKR4, ZDHHC15, MTSS1, NPL, RNF170, HRCT1, GBA3, SMYD4, IL27RA, IRGQ, CALCRL, RFX3, MROH9, P2RY14, ATP6V1E2, NTN4, ZBBX, MBD1, SP100, TMEM177,
MCM4, CAND1, LRRC2, LYRM2, HECTD2, NCBP2, DIPK1A, CASP3, VMA22, SUSD3, IL2RA, CBLIF, BBS9, TRPM1, CAVIN2, DNAJB7, NMD3, FANCC, PGR, CD58, SCARB2, C11orf52, STIM1, CDIN1, OXGR1,
SLC13A4, ZNF557, RBBP4, WDR17, CEACAM6, MPC1, ANKRD26, PLEKHG7, HDGFL3, SPATA6, CADPS, PAK1IP1, CDC40, RNMT, EYS, SYCP2, F9, ST6GAL2, PPP1CB, PATE2, HMGN5, CNNM3, MSL3, ARNT, SMU1,
MEAF6, RCHY1, MUC7, RABIF, DCDC1, SLC33A1, LINGO4, RTN1, NMT2, TP63, OOSP2, MS4A6A, DPP10, NABP1, ASAP3, FYB1, ACSL5, DCDC2, WDR93, SLC2A2, WDR33, CTSO, PLOD1, DGKB, MYLK4,
STK17A, SERPINB1, KRT20, ANKRD42, DZANK1, CBLN4, SPTSSA, TMEM70, POLR2L, CNTN1, PMAIP1, ZMYM4, SEMA4D, PTPN9, GNPTAB, AARS1, MYCBP2, ZNF441, DDX60, CSNK1E, POLR3G, SLC12A8, GUF1, C7, BAGE,
EFNA2, ARHGAP11A, GDA, TMX4, TENT4A, ZNF460, LYZ, HELZ2, ARV1, SLC47A2, TTC31, CLXN, SLC2A1, PTCD3, PKN2, NR4A3, RBM25, PDE4C, SEPTIN2, PROX1, CELF3, RIPK2, MRPL57, LCORL, TRAPPC8,
TDO2, OTX1, L2HGDH, ABHD5, ZNF140, ZNF682, SUB1, PARVA, FAM133A, KDM2B, RIOK3, WFDC2, RBM11, BRAP, SNAI2, CATSPERT, TFPI, TNF, CTSB, DUSP4, AGPAT5, DZIP1, VTI1B, MAN2A2, ERVFRD-1,
MYO6, PRR20D, PRR20C, PRR20B, PMPCB, PRR20E, HYCC1, SCGB2A1, OSBPL3, ELK4, MPZL1, ADCY7, ZBTB33, SLAIN1, CD248, PRR20A, RFESD, COL17A1, CEP170, YTHDC2, ENO4, MED4, GALC, HSPA4L, CILK1,
TMEM35B, CNOT8, CBR4, TMOD2, CLDN22, PPM1K, THSD7A, MPZL3, TMEM67, UBA3, CIDEB, BAZ1B, FAM131A, EFNA4, SPECC1L, IRF6, DCAF4L1, PRLHR, TREM1, GK2, KCNJ2, SUPT7L, SLC4A8, SRP14, GLB1,
SHROOM3, ZNF559-ZNF177, GINS1, MTREX, HCP5, PRR5L, PANX1, NEUROD2, UBE2U, ELMOD1, FCGR2A, UBASH3A, ZNF177, DHX32, SLC9A6, BCAP29, DLEU7, TXNDC17, KCTD14, RAPGEF6, TENT5D, SEC22C, DBT, CSMD3, LRBA,
ZNF662, KCNH5, MRPL17, BOLL, NDUFC2-KCTD14, NIPA1, ESYT3, NAIP

Set: hsa-miR-140-5p
Link: http://www.targetscan.org/cgi-bin/targetscan/vert_70/targetscan.cgi?mirg=hsa-miR-140-5p
